GO term: RNA polymerase II general transcription initiation factor activity
Species: Drosophila melanogaster
Database: Gene Ontology annotations
Description: A general transcription initiation factor activity that contributes to transcription start site selection and transcription initiation of genes transcribed by RNA polymerase II. The general transcription factors for RNA polymerase II include TFIIB, TFIID, TFIIE, TFIIF, TFIIH and TATA-binding protein (TBP). In most species, RNA polymerase II transcribes all messenger RNAs (mRNAs), most untranslated regulatory RNAs, the majority of the snoRNAs, four of the five snRNAs (U1, U2, U4, and U5), and other small noncoding RNAs. For some small RNAs there is variability between species as to whether it is transcribed by RNA polymerase II or RNA polymerase III. However there are also rare exceptions, such as Trypanosoma brucei, where RNA polymerase I transcribes certain mRNAs in addition to its normal role in rRNA transcription.
Identifier: GO:0016251
Synonyms: basal RNA polymerase II transcription factor activity; general RNA polymerase II transcription factor activity; GTF2 activity
Parent terms: is a general transcription initiation factor activity
Aspect: molecular function
Evidence codes: IBA biological aspect of ancestor; IC inferred by curator; IDA direct assay; IEA electronic annotation; IPI physical interaction; ISS sequence or structural similarity

Genes annotated directly (21):
- mia (meiosis I arrest): contributes to, IBA | enables, IEA
- nht (no hitter): contributes to, ISS PMID:10908585
- Saf6 (SAGA factor-like TAF6): contributes to, IBA | enables, IEA
- Taf1 (TBP-associated factor 1): contributes to, IDA PMID:16893881; IDA PMID:16895980; IDA PMID:7600579 | enables, IEA
- Taf10 (TBP-associated factor 10): contributes to, IDA PMID:10669741; IBA
- Taf10b (TBP-associated factor 10b): contributes to, IDA PMID:10669741; IBA
- Taf11 (TBP-associated factor 11): contributes to, IDA PMID:8276241; IBA
- Taf12 (TBP-associated factor 12): contributes to, IDA PMID:8276241
- Taf13 (TBP-associated factor 13): contributes to, ISS PMID:10908585
- Taf2 (TBP-associated factor 2): contributes to, IDA PMID:7600579; IBA
- Taf4 (TBP-associated factor 4): contributes to, IDA PMID:16895980; IDA PMID:7664336; IBA
- Taf5 (TBP-associated factor 5): contributes to, IDA PMID:16895980; IDA PMID:7664336; IBA
- Taf6 (TBP-associated factor 6): contributes to, IDA PMID:16895980; IDA PMID:7664336; IBA | enables, IEA
- Taf7 (TBP-associated factor 7): contributes to, IBA; ISS PMID:10908585 | enables, ISS
- Taf9 (TBP-associated factor 9): contributes to, IDA PMID:7664336; IBA
- Tbp (TATA binding protein): contributes to, IDA PMID:2194666 | enables, IDA PMID:7600579; IBA
- TfIIA-L (Transcription factor IIA L): contributes to, IPI with TfIIA-S PMID:7958898
- TfIIA-S (Transcription-factor-IIA-S): contributes to, IPI with TfIIA-L PMID:7958898
- TfIIEbeta (Transcription factor IIEbeta): enables, IBA; IEA
- Trf (TBP-related factor): contributes to, IDA PMID:9335336
- Trf2 (TATA box binding protein-related factor 2): contributes to, IPI with Dref PMID:12459787 | enables, IC PMID:25223897

Genes annotated directly: enables, IBA (10):
- mrn (marionette)
- NC2alpha (Negative Cofactor 2alpha)
- NC2beta (Negative Cofactor 2beta)
- Ssl1 (Suppressor of stem-loop mutation)
- Tfb4 (Transcription factor B4)
- TfIIA-S-2 (TfIIA-S-2)
- TfIIB (Transcription factor IIB)
- TfIIFalpha (Transcription factor IIFalpha)
- Trf4 (TBP-related factor 4)
- Trf5 (TBP-related factor 5)

Complexes and other annotated entities (2):
- General transcription factor TFIIF complex: enables, IDA PMID:7596813
- General transcription factor TFIIE complex: enables, IDA PMID:9012800
